Cataract, Autosomal Dominant Nuclear
Rattus norvegicus, Rat Genome Database disease ontology annotations

Identifier: DOID:9008035
Parent terms: is a cataract
Evidence codes: ISO sequence orthology

Genes annotated directly (2):
- Cryba1 (crystallin, beta A1): ISO PMID:21686330; ISO PMID:22665976
- Gja3 (gap junction protein, alpha 3): ISO PMID:15448617
